Organism: Gallus gallus
Source: Gene Ontology annotations
Aspect: biological process
Evidence codes: IEA electronic annotation

Genes annotated directly: involved in, IEA (4):
- ERLIN1 (ER lipid raft associated 1)
- INSIG1 (insulin induced gene 1)
- ERLIN2 (ER lipid raft associated 2)
- C7orf50 (C7orf50 homolog)

GO term: negative regulation of cholesterol biosynthetic process
Any process that stops, prevents, or reduces the frequency, rate or extent of the chemical reactions and pathways resulting in the formation of cholesterol.
Identifier: GO:0045541
Synonyms: down regulation of cholesterol biosynthetic process; down-regulation of cholesterol biosynthetic process; downregulation of cholesterol biosynthetic process; negative regulation of cholesterol anabolism; negative regulation of cholesterol biosynthesis; negative regulation of cholesterol formation
Parent terms: is a regulation of cholesterol biosynthetic process; is a negative regulation of cholesterol metabolic process; is a negative regulation of sterol biosynthetic process; is a negative regulation of alcohol biosynthetic process
Regulates: negatively regulates cholesterol biosynthetic process
